Organism: Arabidopsis thaliana
Source: Gene Ontology annotations
Aspect: biological process
Evidence codes: IBA biological aspect of ancestor; IEA electronic annotation; IEP expression pattern; IGI genetic interaction; IMP mutant phenotype; IPI physical interaction

Genes annotated directly (112):
- AGL12 (AGAMOUS-like 12): acts upstream of or within, IMP PMID:18203871
- AGL14 (AGAMOUS-like 14): involved in, IMP PMID:25636918
- AGL6 (AGAMOUS-like 6): acts upstream of or within, IMP PMID:20230491
- AGL79 (AGAMOUS-like 79): acts upstream of or within, IMP PMID:29354153 | involved in, IMP PMID:37148653
- AHL18 (AT-hook motif nuclear-localized protein 18): acts upstream of or within, IMP PMID:19517252 | involved in, IBA
- AHL22 (AT-hook motif nuclear-localized protein 22): acts upstream of or within, IMP PMID:19517252 | involved in, IBA
- AKR2 (ankyrin repeat-containing protein 2): acts upstream of or within, IMP PMID:20215589
- ASHH1 (SET domain group 26): acts upstream of or within, IMP PMID:19726574
- AT1G22610 (C2 calcium/lipid-binding plant phosphoribosyltransferase family protein): involved in, IMP PMID:29259105
- AT1G66330 (senescence-associated family protein): acts upstream of or within, IMP PMID:21940719
- AT1G66650 (Protein with RING/U-box and TRAF-like domain): acts upstream of or within, IMP PMID:24255109
- AT2G22420 (Peroxidase superfamily protein): acts upstream of or within, IMP PMID:27513887
- AT2G42940 (Putative AT-hook DNA-binding family protein): acts upstream of or within, IMP PMID:23394836 | involved in, IMP PMID:23733063; IBA
- AT3G03140 (Tudor/PWWP/MBT superfamily protein): acts upstream of or within, IMP PMID:29330200
- AT4G02940 (oxidoreductase, 2OG-Fe(II) oxygenase family protein): acts upstream of or within, IMP PMID:29180595
- AT4G12680 (uncharacterized protein): acts upstream of or within, IMP PMID:19755537
- AT4G14300 (RNA-binding (RRM/RBD/RNP motifs) family protein): acts upstream of or within, IMP PMID:26923071 | involved in, IBA
- ATARCA (Transducin/WD40 repeat-like superfamily protein): acts upstream of or within, IMP PMID:25489024
- ATC (centroradiali): acts upstream of or within, IMP PMID:22702636 | involved in, IBA
- ATH1 (homeobox protein ATH1): acts upstream of or within, IMP PMID:17908157
- ATX1: involved in, IMP PMID:18375656; IMP PMID:30150325; IEA
- ATX2 (trithorax-like protein 2): involved in, IMP PMID:18375656; IEA
- BAG4 (BCL-2-associated athanogene 4): acts upstream of or within, IMP PMID:16636050
- BAG6 (BCL-2-associated athanogene 6): acts upstream of or within, IMP PMID:16636050
- BBX19 (B-box type zinc finger family protein): acts upstream of or within, IMP PMID:25228341
- BFT (PEBP (phosphatidylethanolamine-binding protein) family protein): acts upstream of or within, IMP PMID:20409005 | involved in, IBA
- BLH8 (BEL1-like homeodomain 8): acts upstream of or within, IGI with RPL PMID:15120075
- CAND1 (cullin-associated and neddylation dissociated): acts upstream of or within, IMP PMID:15208391
- CDF1: acts upstream of or within, IMP PMID:28752516
- CHR11 (chromatin-remodeling protein 11): acts upstream of or within, IGI with CHR17 PMID:22694359 | involved in, IEA
- CHR17 (chromatin remodeling factor17): acts upstream of or within, IGI with CHR11 PMID:22694359 | involved in, IEA
- CLF (SET domain-containing protein): acts upstream of or within, IMP PMID:19755537
- CLPS3 (CLP-similar protein 3): acts upstream of or within, IMP PMID:18971429
- COR27 (cold regulated protein 27): acts upstream of or within, IMP PMID:27837007
- CPL3: acts upstream of or within, IMP PMID:18305006
- DCL1 (dicer-like 1): acts upstream of or within, IMP PMID:8787738
- EDL3 (EID1-like 3): acts upstream of or within, IMP PMID:21831845
- EDM2 (ENHANCED DOWNY MILDEW 2): acts upstream of or within, IMP PMID:20149132 | involved in, IMP PMID:20840782; IBA
- emb1507 (U5 small nuclear ribonucleoprotein helicase): acts upstream of or within, IMP PMID:27100965
- EML1 (Emsy N Terminus (ENT)/ plant Tudor-like domains-containing protein): involved in, IMP PMID:21830950
- EML2 (Emsy N Terminus (ENT)/ plant Tudor-like domains-containing protein): involved in, IMP PMID:21830950
- ESC (Putative AT-hook DNA-binding family protein): involved in, IMP PMID:19517252; IBA
- EVE1 (ubiquitin family protein): acts upstream of or within, IMP PMID:21624980
- FLD (protein FLOWERING locus D-like protein): acts upstream of or within, IMP PMID:19755537
- FLP1 (flowering-promoting factor-like protein): involved in, IGI with FT PMID:40020678; IBA
- FLR1 (Leucine-rich repeat (LRR) family protein): acts upstream of or within, IEP PMID:22319055
- FPA (RNA binding protein): acts upstream of or within, IMP PMID:11402170
- FPF1 (flowering promoting factor 1): involved in, IMP PMID:9286110; IBA
- FRI (FRIGIDA-like protein): acts upstream of or within, IMP PMID:19755537 | involved in, IBA
- FRL2 (FRIGIDA like 2): acts upstream of or within, IMP PMID:14973192; IMP PMID:17056759 | involved in, IBA
- FTIP1 (C2 calcium/lipid-binding plant phosphoribosyltransferase family protein): involved in, IMP PMID:22529749; IMP PMID:29259105
- FUS3 (AP2/B3-like transcriptional factor family protein): involved in, IMP PMID:22026387
- FZL (FZO-like protein): acts upstream of or within, IMP PMID:16617119
- GAMMA CAL1 (gamma carbonic anhydrase like 1): acts upstream of or within, IGI with GAMMA CAL1 PMID:21695426 | involved in, IEA
- GAMMA CAL2 (gamma carbonic anhydrase-like 2): acts upstream of or within, IGI with GAMMA CAL1 PMID:21695426 | involved in, IEA
- GRP2 (glycine rich protein 2): acts upstream of or within, IMP PMID:17123099
- GRP7 (cold, circadian rhythm, and rna binding 2): acts upstream of or within, IMP PMID:18573194
- GTG1 (GPCR-type G protein 1): acts upstream of or within, IGI with GTG2 PMID:19135895
- GTG2 (GPCR-type G protein 2): acts upstream of or within, IGI with GTG1 PMID:19135895
- HB-1: acts upstream of or within, IGI with RLT2 PMID:22694359 | involved in, IBA
- HDA6 (histone deacetylase 6): acts upstream of or within, IMP PMID:21398257
- HMG (high mobility group): acts upstream of or within, IMP PMID:19947984
- HOS1 (ubiquitin-protein ligase): involved in, IMP PMID:22960247
- HUB1 (histone mono-ubiquitination 1): acts upstream of or within, IMP PMID:18849490
- HUB2 (histone mono-ubiquitination 2): acts upstream of or within, IMP PMID:18849490
- INO80 (DNA helicase INO80-like protein): acts upstream of or within, IMP PMID:25832737
- JR1 (Mannose-binding lectin superfamily protein): acts upstream of or within, IMP PMID:26392261
- KIN10 (SNF1 kinase homolog 10): involved in, IMP PMID:22026387
- LAC8 (laccase 8): acts upstream of or within, IMP PMID:16804053
- LD (Homeodomain-like superfamily protein): acts upstream of or within, IMP PMID:19755537 | involved in, IBA
- MBR1 (RING/U-box superfamily protein): involved in, IGI with MBR1 PMID:22992513
- MBR2 (RING/U-box superfamily protein): involved in, IGI with MBR1 PMID:22992513
- MLP328 (MLP-like protein 328): acts upstream of or within, IMP PMID:21298397
- MYB115 (myb domain protein 115): involved in, IMP PMID:18695688
- MYB118 (myb domain protein 118): involved in, IMP PMID:18695688
- NAC050 (NAC domain containing protein 50): acts upstream of or within, IGI with NAC052 PMID:25578968
- NAC052 (NAC domain containing protein 52): acts upstream of or within, IGI with NAC050 PMID:25578968
- nMAT1 (Intron maturase, type II family protein): acts upstream of or within, IMP PMID:22429648
- OTS2 (Cysteine proteinases superfamily protein): acts upstream of or within, IGI with ULP1D PMID:18849491
- OWL1 (DNAJ heat shock N-terminal domain-containing protein): acts upstream of or within, IMP PMID:19808946
- P5CS1 (delta1-pyrroline-5-carboxylate synthase 1): involved in, IGI with P5CS1, P5CS2, FLC PMID:36145748
- PHP (PLANT HOMOLOGOUS TO PARAFIBROMIN): acts upstream of or within, IMP PMID:20363855; IMP PMID:20463090
- PRMT10 (protein arginine methyltransferase 10): acts upstream of or within, IMP PMID:18007657; IGI with PRMT4B PMID:18660432
- PRMT4A (protein arginine methyltransferase 4A): acts upstream of or within, IGI with PRMT4B PMID:18660432 | involved in, IEA
- PRMT4B (protein arginine methyltransferase 4B): acts upstream of or within, IGI with PRMT4A PMID:18660432 | involved in, IEA
- RAP2.7 (uncharacterized protein): acts upstream of or within, IMP PMID:17890372
- RBL: acts upstream of or within, IMP PMID:21423667
- REF6 (relative of early flowering 6): acts upstream of or within, IMP PMID:15377760
- RLT2 (Homeodomain-like transcriptional regulator): acts upstream of or within, IGI with HB-1 PMID:22694359 | involved in, IBA
- RPI2 (ribose-5-phosphate isomerase 2): acts upstream of or within, IMP PMID:19744161
- RPL (POX (plant homeobox) family protein): acts upstream of or within, IGI with BLH8 PMID:15120075
- RUG3 (Regulator of chromosome condensation (RCC1) family protein): involved in, IMP PMID:28262819
- SDG2 (SET domain protein 2): acts upstream of or within, IMP PMID:20937886
- SDG25 (SET domain protein 25): acts upstream of or within, IMP PMID:19726574
- SEC (Tetratricopeptide repeat (TPR)-like superfamily protein): involved in, IMP PMID:30150325
- SHL1 (PHD finger family protein / bromo-adjacent homology (BAH) domain-containing protein): acts upstream of or within, IMP PMID:29930355 | involved in, IBA
- SKIP (chromatin protein family): acts upstream of or within, IMP PMID:22942380
- SOB3 (Putative AT-hook DNA-binding family protein): involved in, IMP PMID:19517252; IBA
- SPL13A (Squamosa promoter-binding protein-like (SBP domain) transcription factor family protein): involved in, IEP PMID:35519822
- SPL13B (Squamosa promoter-binding protein-like (SBP domain) transcription factor family protein): involved in, IEP PMID:35519822
- SPL3 (squamosa promoter binding protein-like 3): acts upstream of or within, IMP PMID:22427344
- SPT16 (global transcription factor C): acts upstream of or within, IMP PMID:19947984
- STO (B-box zinc finger family protein): acts upstream of or within, IMP PMID:24498334
- TRO (TRAUCO): acts upstream of or within, IMP PMID:21423667
- UBC1 (ubiquitin carrier protein 1): acts upstream of or within, IGI with UBC2 PMID:18849490
- UBC2 (ubiquiting-conjugating enzyme 2): acts upstream of or within, IGI with UBC1 PMID:18849490
- ULP1D (UB-like protease 1D): acts upstream of or within, IGI with OTS2 PMID:18849491
- VEL1 (vernalization5/VIN3-like protein): acts upstream of or within, IPI with VRN5, VIN3 PMID:18854416
- VIM3 (Zinc finger (C3HC4-type RING finger) family protein): acts upstream of or within, IMP PMID:18643997
- WDR5a (Transducin/WD40 repeat-like superfamily protein): acts upstream of or within, IMP PMID:19567704
- WNK8 (with no lysine (K) kinase 8): acts upstream of or within, IMP PMID:20149132
- WRKY71 (WRKY DNA-binding protein 71): acts upstream of or within, IMP PMID:26643131 | involved in, IBA

Genes annotated directly: involved in, IBA (6):
AGF1, AT4G12050, AT4G22810, AT5G10625, FRL1, TFL1

Shown not to apply (1):
- AT4G12640 (RNA recognition motif (RRM)-containing protein): involved in, IMP PMID:28850635

Further genes annotated to more specific terms (70):
AT1G18390, TCH2, SPA1, HSK, COP1, HAC1, ADG1, ARP4, SRO1, NUC, U2AF35B, GA20OX1, CKB4, MBD9, VOZ1, SAL1, FBH4, RAV2, NRT1.1, TPS1, HB16, EDF3, NTL8, TFL2, ELF5,
CUL4, AT1G72390, AT1G47485, RAV1, CPR5, WNK5, NF-YB2, MAF1, LHY, ATAN11, AT4G33980, AT5G19350, AT1G10390, CRY2, AT5G04395, JMJ18, VOZ2, EIF4E, XTH3, AT1G03457, VRN5, SAR3, AT3G09190, AT1G59660, FBH3,
J3, WNK2, ABH1, PRP39, TEM1, RVE8, LWD2, ATU2AF35A, AT3G13670, ELF3, EID1, CCA1, NF-YC3, FT, NAC089, NAC060, FIO1, HB31, ELF4, JMJ14

GO term: vegetative to reproductive phase transition of meristem
The process involved in transforming a meristem that produces vegetative structures, such as leaves, into a meristem that produces reproductive structures, such as a flower or an inflorescence.
Identifier: GO:0010228
Synonyms: transition from vegetative to reproductive phase
Parent terms: is a developmental process involved in reproduction; part of post-embryonic development; part of reproductive structure development
Child terms with annotated genes: photoperiodism, flowering (78)
